# positive regulation of establishment or maintenance of bipolar cell polarity regulating cell shape

Organism: Candida dubliniensis CD36
Source: Gene Ontology annotations
Aspect: biological process
Evidence codes: IEA electronic annotation

Any process that activates or increases the frequency, rate or extent of establishment or maintenance of bipolar cell polarity regulating cell shape.

Genes annotated directly (3):
- CBK1 (serine/threonine protein kinase): acts upstream of or within, IEA
- CKA1 (casein kinase 2 catalytic subunit): acts upstream of or within, IEA
- CST20 (mitogen-activated protein kinase kinase kinase kinase): acts upstream of or within, IEA

Further genes annotated to more specific terms (1):
SOG2

Identifier: GO:2000247
Parent terms: is a regulation of establishment or maintenance of bipolar cell polarity regulating cell shape; is a positive regulation of establishment or maintenance of cell polarity regulating cell shape
Regulates: positively regulates establishment or maintenance of bipolar cell polarity regulating cell shape
Child terms with annotated genes: positive regulation of establishment of bipolar cell polarity regulating cell shape (1)
